# TALABOSTAT

Organism: Homo sapiens
Source: Probes & Drugs

Targets (5):
- DPP4 (dipeptidyl peptidase 4): biochemical pActivity 7.0
- DPP7 (dipeptidyl peptidase 7): biochemical pActivity 5.54
- DPP8 (dipeptidyl peptidase 8): biochemical pActivity 4.64
- DPP9 (dipeptidyl peptidase 9): biochemical pActivity 5.22
- FAP (fibroblast activation protein alpha): biochemical pActivity 4.38
